Organism: Candida parapsilosis CDC317
Source: Gene Ontology annotations
Aspect: biological process
Evidence codes: IEA electronic annotation

Genes annotated directly (2):
- CPAR2_101310 (uncharacterized protein): acts upstream of or within, IEA
- YHB1 (Yhb1p): acts upstream of or within, IEA

GO term: cellular detoxification of nitrogen compound
Any cellular process that reduces or removes the toxicity of nitrogenous compounds which are dangerous or toxic. This includes the aerobic conversion of toxic compounds to harmless substances.
Identifier: GO:0070458
Synonyms: cellular detoxification of nitrogenous compound
Parent terms: is a detoxification of nitrogen compound; is a cellular detoxification; part of cellular response to stress
